Organism: Homo sapiens
Source: Enrichr library Jensen DISEASES
Set type: genes associated with a disease
Resource: http://diseases.jensenlab.org/

Genes (9):
- FBXO42 (F-box protein 42)
- GP2 (glycoprotein 2)
- GTPBP1 (GTP binding protein 1)
- LINC00293 (long independently transcribed non-coding RNA 293)
- LINS1 (lines homolog 1)
- NFKBIE (NFKB inhibitor epsilon)
- NPC1 (NPC intracellular cholesterol transporter 1)
- PNCK (pregnancy up-regulated nonubiquitous CaM kinase)
- URI1 (URI1 prefoldin like chaperone)

Gene list: Ebola hemorrhagic fever
